GO term: site of polarized growth
Species: Rattus norvegicus
Database: Gene Ontology annotations
Description: Any part of a cell where non-isotropic growth takes place.
Identifier: GO:0030427
Parent terms: is a cellular anatomical structure
Child terms with annotated genes: growth cone (235); growing cell tip (3)
Aspect: cellular component
Evidence codes: IBA biological aspect of ancestor

Genes annotated directly: is active in, IBA (5):
- Hcls1 (hematopoietic cell specific Lyn substrate 1)
- Dbn1 (drebrin 1)
- Cotl1 (coactosin-like F-actin binding protein 1)
- Cttn (cortactin)
- Dbnl (drebrin-like)

Further genes annotated to more specific terms (236):
Lrrk2, Smn1, Chrna7, Cfl1, Dnm2, Hnrnpr, Orai2, Cdk5r2, Kif5c, Gria2, Tpm3, Ywhae, Pink1, Ighmbp2, Ptprf, Tubb4a, Arpc5, Unc5c, Calm2, Basp1, Zfyve27, Dclk1, Tubb5, Dpysl2, Fscn3,
Stmn2, Eno1, Dpysl3, C9orf72, Timp2, Ngef, Snca, Abl1, Abitram, Lamp5, Cdk5r1, Grm6, Mapk8ip1, L1cam, Rapgef3, Rapgef4, Snap25, Agrn, Ptch1, Zpr1, Map2, Adgrl1, Gpm6a, Flna, Ptk2b,
Fscn1, Dicer1, Otx2, Frmd7, Flrt3, Kif21b, Palld, Crmp1, Orai1, Klc1, Myh10, Thy1, Pclo, Myh14, Olfm1, Slc2a13, Clu, Ssh1, Cobl, Hsp90aa1, Whrn, Calm1, Src, Rtn4r, Erc2,
Dctn2, Pcdh9, Sigmar1, Cnr1, Dtnbp1, Als2, Exoc7, Eps8, Kif21a, Sirt1, Lmtk2, Gap43, Exoc3, Tsc1, Katnb1, Nrxn1, Ctsz, Trak1, Inpp5j, Lrp2, Itga4, Ntrk2, Ppp1r9b, Ncam1, Rufy3,
Trpv2, Tshz3, Nectin1, Hap1, Tsc2, Nrsn1, Trpc5, Copg2, Ppp1r9a, Prex1, Cbl, App, Pi4k2a, Mapt, Tmod2, Trpm1, Trak2, Twf2, Gsk3b, Stmn3, Pard3, Pafah1b1, Hdac5, Copa, Usp9x,
Cib1, Rasgrf1, Tubb3, Ptbp2, Adcy10, Dlg3, Ptprs, Zfp804a, Git1, Elavl4, Rac3, Limk1, Ppfia1, Cbarp, Dcc, Crtac1, Hsp90ab1, Ndel1, Crp, Arpc3, Fmr1, Exoc6, Disc1, Ppp1r2, Arhgef7,
Myo1a, Pard6a, Sirt2, Tubb4b, Lrp1, Cd2ap, Utrn, Ngfr, Abi1, Cpeb1, Fkbp15, Epha4, Taok2, Ndrg2, Nin, Shank2, Calm3, Map1b, Boc, Clasp2, Sdc3, Dvl1, Dcx, Tnk2, Lrp1b,
Fkbp4, Mapk8ip3, Reg1a, Stx3, Stim1, Katna1, Myo9a, Igf2bp1, Csnk1e, Arhgap4, Eno2, Fgf13, Ptprz1, Map3k12, Ang, Tbc1d24, Auts2, Sncb, Dscam, Amfr, Dynlt1, Tenm2, Tubb6, Shtn1, Fez1,
Smo, Kif3c, Cyth2, Nrp1, Tiam1, Exoc8, Itga3, Scn11a, Cdk5, Trpv4, Nefl, Kif5a, Wdr47, Rtn4, Tor1a, Syap1, Arpc2, Atcay, Apbb1, Cxadr, Stmn4, AABR07013776.1, Exoc4, Apc, Ctnnd1,
Pak1, Lrig2, Kif5b, Snx18, Marcks, Cyfip1, Lrrtm1, Setx, Neo1, Psen1, Cxcr4
